Organism: Homo sapiens
Source: RegNetwork

Targets (7):
DRAP1 NFIL3 NR1I2 NR2C2 POLE3 PTGS2 TBP

Regulator: DR1 (down-regulator of transcription 1)
